Organism: Rattus norvegicus
Source: Rat Genome Database disease ontology annotations
Evidence codes: ISO sequence orthology

Genes annotated directly (1):
- Sorcs1 (sortilin-related VPS10 domain containing receptor 1): ISO from ClinVar PMID:25741868

Disease: Alzheimer's disease 6
An Alzheimer's disease that is characterized by an associated with variation in the region 10q24.
Identifier: DOID:0110038
Synonyms: AD6; Alzheimer Disease 6
Parent terms: is a Alzheimer's disease
